# COV362

Organism: Homo sapiens
Source: Harmonizome dataset CCLE Cell Line Gene Mutation Profiles
Set type: cell line
Association: gene-cell line associations by mutation of gene in cell line
Measurement: gene mutation by hybrid capture sequencing

cell line derived from ovary (Cancer Cell Line Encyclopedia)

Genes (84):
AAK1, ACACA, ACVRL1, ADAM17, ADAM28, AKAP12, ALPK2, APC, BCR, BRCA1, CAMK2A, CASP8, CDK17, CEP43, CHD8, CLTCL1, CNTRL, CXCL12, CXCR2, DDR2, EDN1, EGFR, EPHA6, EPHA8, ETV1,
FGFR3, FLI1, FMN2, FN1, GRIA3, GUCY2C, HNF1A, ILK, INHBA, ITPR2, JARID2, JUNB, JUND, KLK7, LTBP3, LZTR1, MAF, MAML3, MAP3K1, MAP3K14, MAP4K1, MAPKBP1, MECOM, MYH11, MYLK,
NAV3, NCAM1, NCOA3, NFIA, NGF, NR1H2, OSR1, PAK1, PAX3, PCDH15, PIK3C2G, PKHD1, PRKCD, PRKCH, PRKDC, PRKG1, PTPN1, RASGRF1, RECQL4, RPS6KA5, RPS6KL1, STK25, TENM1, TFRC, TGS1,
TLK1, TNK2, TP53, TP63, TTBK1, TTN, VEGFC, VRK1, ZAP70
